GO term: organelle inner membrane
Species: Arabidopsis thaliana
Database: Gene Ontology annotations
Description: The inner, i.e. lumen-facing, lipid bilayer of an organelle envelope; usually highly selective to most ions and metabolites.
Identifier: GO:0019866
Parent terms: is a organelle membrane; part of organelle envelope
Child terms with annotated genes: nuclear inner membrane (10); mitochondrial inner membrane (275); plastid inner membrane (107)
Aspect: cellular component
Further genes annotated only to more specific terms: 387
Evidence codes: IDA direct assay

Genes annotated directly (1):
- WAV2 (alpha/beta-Hydrolases superfamily protein): located in, IDA PMID:15659627
